Spastic Quadriplegia
Homo sapiens, Harmonizome dataset DisGeNET Gene-Disease Associations

A spastic cerebral palsy that affects all four limbs. The individuals have difficulty with walking and talking. (Human Disease Ontology, DOID_10970)

Link: https://www.disgenet.org/browser/0/1/0/C0426970
Set type: disease
Association: gene-disease associations curated from genetic association studies
Measurement: genetic association by data aggregation from genome-wide association and other genetic association studies

Genes (86):
ADAR ADD3 ALS2 ANKLE2 AP4B1 AP4E1 AP4M1 ARSA ARX ASNS ASXL1 ATP13A2 AUH BCL11B CACNA1E CAVIN2 CLIC2 CNPY3 COASY COG2 COLGALT1 CSF1R CTNNA2 CYB5A CYB5R3
DEGS1 ELOVL4 FUCA1 GAD1 GLB1 GLYCTK GRIA4 HSD17B10 IBA57 IFIH1 IL6 IRF2BPL ISCA2 KANK1 KIF2A KIF5C LIAS MCOLN1 MECP2 MOCS1 MOCS2 MRPS22 NALCN NDE1 NDUFAF4
NOS1 OSTM1 OTUD6B PCDH12 PDHX PHGDH PLA2G6 PMP22 PRDM8 RAB18 RANBP2 RNASEH2A RNASEH2B RNASEH2C SAMHD1 SCN2A SCN3A SEPSECS SIX6 SLC16A2 SLC19A3 SLC1A4 SOX10 SOX2 SPTAN1
STXBP1 SYNJ1 TBC1D20 TBCD TBCE TREX1 TUBA1A TUBB3 TUBB4A VPS53 WARS2
